Organism: Homo sapiens
Source: Harmonizome dataset DisGeNET Gene-Disease Associations
Set type: disease
Association: gene-disease associations curated from genetic association studies
Measurement: genetic association by data aggregation from genome-wide association and other genetic association studies

Genes (9):
- ACVR2B (activin A receptor type 2B)
- CFAP53 (cilia and flagella associated protein 53)
- CFC1 (cryptic, EGF-CFC family member 1)
- DNAH9 (dynein axonemal heavy chain 9)
- LEFTY2 (left-right determination factor 2)
- MMP21 (matrix metallopeptidase 21)
- NODAL (nodal growth differentiation factor)
- PKD1L1 (polycystin 1 like 1, transient receptor potential channel interacting)
- ZIC3 (Zic family zinc finger 3)

Gene list: Situs Ambiguous
Link: https://www.disgenet.org/browser/0/1/0/C1167664
